Structure: metatarsal bone
Species: Mus musculus
Database: Alliance of Genome Resources curated wild-type expression
Identifier: EMAPA:36159
Parent terms: is a hindlimb long bone; part of metatarsus
Child terms with annotated genes: hindlimb digit 1 metatarsal (84); hindlimb digit 2 metatarsal (117); hindlimb digit 3 metatarsal (120); hindlimb digit 4 metatarsal (106); hindlimb digit 5 metatarsal (73)
Aspect: anatomical structure

Genes expressed here (12):
- Col2a1 (collagen, type II, alpha 1): (TS26, RNA in situ) PMID:25107907; (TS25, RNA in situ) PMID:23423383; 1 more
- P3h4 (prolyl 3-hydroxylase family member 4 (non-enzymatic)): (TS23, immunohistochemistry) PMID:23959653; (TS27, RNA in situ) PMID:23959653
- Col10a1 (collagen, type X, alpha 1): (TS26, RNA in situ) PMID:25107907; (TS27, RNA in situ) PMID:23423383; 1 more
- Acan (aggrecan): (TS26, RNA in situ) PMID:25107907
- Mmp9 (matrix metallopeptidase 9): (TS25, immunohistochemistry) PMID:12814946
- Rspry1 (ring finger and SPRY domain containing 1): (TS26, immunohistochemistry) PMID:26365341
- Spp1 (secreted phosphoprotein 1): (TS26, RNA in situ) PMID:25107907
- Pthlh (parathyroid hormone-like peptide): (TS25, RNA in situ) PMID:8895385
- Fosb (Fos B proto-oncogene, AP-1 transcription factor subunit): (TS25, immunohistochemistry) PMID:8668344
- Ecm1 (extracellular matrix protein 1): (TS24, RT-PCR) PMID:11165938; (TS26, RT-PCR) PMID:11165938; 1 more
- Fosl2 (fos-like antigen 2): (TS25, RNA in situ) PMID:7700631
- Sox9 (SRY (sex determining region Y)-box 9): (TS27, immunohistochemistry) PMID:23423383

Further genes annotated to more specific terms (123):
Smoc1, Mir499, Mettl22, Rab11fip4, Foxp1, Ihh, Ccn2, Gli1, Slc35e3, Hs3st1, Ndufb11b, Fgfrl1, Sorbs2, Abtb2, Mef2c, Rarg, Runx3, Pamr1, Sdc4, Thbd, Zim1, Nr2f2, Chst15, Zfp469, Mtss2,
Foxc2, Prickle1, Zfhx3, Hs3st3a1, Sox8, Fat3, Mir292, Hs6st2, 2310057M21Rik, Stat3, Cebpz, Wnk4, Hmga2, Emp3, Wwp2, Ss18l2, Prrx1, Erg, Irx1, Cldn11, Zc3h7a, Mir700, Nans, Klf2, Flnb,
Scn5a, Stard3nl, Haus4, Tcam1, Grin3a, Hip1r, Tex48, Ncmap, Jun, Olfml2b, Mir434, Foxp2, Pcdh11x, Fmod, Col19a1, Lpar4, Cthrc1, P4ha3, Extl1, Mllt3, Tox, Fry, Mir501, Eme1, Htra1,
Trpv4, Thsd4, Klk7, Matn3, Col9a1, Acot6, Crygd, Bmp3, Col27a1, Zscan26, Epha7, Cpm, Fzd9, H2-T22, Plcd1, Pebp4, Hoxd13, Mir140, Chad, Caly, Unc5a, Gstt3, Mn1, Hes1, Col15a1,
Adam32, Runx1, Fibin, Runx2, Robo1, Irx2, Mir300, Cytl1, Gale, Plcg2, Mycl, Por, Loxl3, Serpine2, Gdf10, Scx, Plekhb1, Mir671, Tgfbi, Fam91a1, Fkbp9, Slc26a2, Scrg1
